Gene set: MP_ABNORMAL_TAIL_MOVEMENTS
Species: Mus musculus
Database: MSigDB 2026.2.Mm, Mammalian Phenotype Ontology
Description: a change from the normal manner of moving the tail
Exact source: MP:0001391

Members (29):
Ndufs4, Marchf9, Pura, Cadm1, Vangl2, Col1a1, Ttll1, Glra1, Scn10a, Ctnna2, Cpap, Kctd1, Cdh8, Scx, Cplx2, Prkn, Thbs2, Tnfaip1, Scyl1, Psap, Yipf1, B4galnt3, Cgas, Dab1, Herc3,
Myo7a, Bmal1, Elk4, Ndufs3
